macular retinal edema
Xenopus tropicalis, Alliance of Genome Resources disease annotations

Fluid accumulation in the outer layer of the MACULA LUTEA that results from intraocular or systemic insults. It may develop in a diffuse pattern where the macula appears thickened or it may acquire the characteristic petaloid appearance referred to as cystoid macular edema. Although macular edema may be associated with various underlying conditions, it is most commonly seen following intraocular surgery, venous occlusive disease, DIABETIC RETINOPATHY, and posterior segment inflammatory disease. (From Survey of Ophthalmology 2004; 49(5) 470-90)

Identifier: DOID:4449
Synonyms: Central Retinal Edema, Cystoid; Irvine Gass Syndrome; macular edema; macular oedema; macular retinal oedema
Parent terms: is a macular degeneration; is a retinal edema
Evidence codes: IEA electronic annotation

Associated genes (12):
- hif1a (hypoxia inducible factor 1 subunit alpha): marker via orthology, IEA based on HIF1A (Hsa)
- vegfb (vascular endothelial growth factor B): marker via orthology, IEA based on VEGFA (Hsa)
- kdr (kinase insert domain receptor): marker via orthology, IEA based on KDR (Hsa)
- fgf2 (fibroblast growth factor 2): marker via orthology, IEA based on FGF2 (Hsa)
- vegfa (vascular endothelial growth factor A): marker via orthology, IEA based on VEGFA (Hsa)
- il6 (interleukin 6): marker via orthology, IEA based on IL6 (Hsa)
- epo (erythropoietin): marker via orthology, IEA based on EPO (Hsa)
- serpinf1 (serpin peptidase inhibitor, clade F (alpha-2 antiplasmin, pigment epithelium derived factor), member 1): implicated via orthology, IEA based on SERPINF1 (Hsa)
- kdrl (kinase insert domain receptor like): marker via orthology, IEA based on FLT1 (Hsa)
- nos3 (nitric oxide synthase 3): implicated via orthology, IEA based on NOS3 (Hsa)
- clu (clusterin): marker via orthology, IEA based on CLU (Hsa)
- apoh (apolipoprotein H): marker via orthology, IEA based on APOH (Hsa)
